Organism: Xenopus tropicalis
Source: Alliance of Genome Resources disease annotations
Evidence codes: IEA electronic annotation

Associated genes (59):
- XB5889249 (provisional ortholog of toll like receptor 1): implicated via orthology, IEA based on TLR1 (Hsa)
- LOC100492134 (complement C3): marker via orthology, IEA based on C3 (Hsa)
- spry2 (sprouty RTK signaling antagonist 2): implicated via orthology, IEA based on SPRY2 (Hsa)
- fabp1 (fatty acid binding protein 1): marker via orthology, IEA based on FABP1 (Hsa)
- tnf (tumor necrosis factor): marker via orthology, IEA based on TNF (Hsa)
- fn1 (fibronectin 1): marker via orthology, IEA based on FN1 (Hsa)
- LOC100497762 (complement C3): marker via orthology, IEA based on C3 (Hsa)
- LOC101734099 (complement C3): marker via orthology, IEA based on C3 (Hsa)
- ccl20.2 (C-C motif chemokine 20 gene 2): marker via orthology, IEA based on CCL20 (Hsa)
- stat4 (signal transducer and activator of transcription 4): implicated via orthology, IEA based on STAT4 (Hsa)
- add1 (adducin 1): implicated via orthology, IEA based on ADD1 (Hsa)
- LOC100491968 (complement C3): marker via orthology, IEA based on C3 (Hsa)
- ace (angiotensin I converting enzyme): implicated via orthology, IEA based on ACE (Hsa)
- timd4 (T cell immunoglobulin and mucin domain containing 4): marker via orthology, IEA based on HAVCR1 (Hsa)
- otub1 (OTU deubiquitinase, ubiquitin aldehyde binding 1): marker via orthology, IEA based on OTUB1 (Hsa)
- ccl20 (C-C motif chemokine ligand 20): marker via orthology, IEA based on CCL20 (Hsa)
- LOC108646250 (complement C3): marker via orthology, IEA based on C3 (Hsa)
- ccl20a (C-C motif chemokine 20): marker via orthology, IEA based on CCL20 (Hsa)
- b4galt1.2 (UDP-Gal:betaGlcNAc beta 1,4- galactosyltransferase, polypeptide 1, gene 2): implicated via orthology, IEA based on B4galt1 (Mmu)
- ptgds (prostaglandin D2 synthase): marker via orthology, IEA based on LCN2 (Hsa)
- LOC116406858 (high affinity immunoglobulin gamma Fc receptor I-like): implicated via orthology, IEA based on FCGR3A (Hsa)
- b4galt1 (UDP-Gal:betaGlcNAc beta 1,4- galactosyltransferase, polypeptide 1, gene 1): implicated via orthology, IEA based on B4galt1 (Mmu)
- cfb (complement factor B): marker via orthology, IEA based on CFB (Hsa) | implicated via orthology, IEA based on CFB (Hsa)
- agtr1 (angiotensin II receptor type 1): marker via orthology, IEA based on AGTR1 (Hsa)
- fas (Fas cell surface death receptor): implicated via orthology, IEA based on Fas (Rno)
- ptgs1 (prostaglandin-endoperoxide synthase 1): implicated via orthology, IEA based on PTGS1 (Hsa)
- agtr2 (angiotensin II receptor type 2): implicated via orthology, IEA based on AGTR2 (Hsa) | marker via orthology, IEA based on AGTR2 (Hsa)
- LOC105946938 (interleukin-1 beta-like): implicated via orthology, IEA based on IL1B (Hsa)
- acsm3 (acyl-CoA synthetase medium chain family member 3): implicated via orthology, IEA based on ACSM3 (Hsa)
- serpinb4 (serpin peptidase inhibitor, clade B (ovalbumin), member 4): implicated via orthology, IEA based on SERPINB7 (Hsa)
- LOC100488536 (hepatitis A virus cellular receptor 1 homolog): marker via orthology, IEA based on HAVCR1 (Hsa)
- il18 (interleukin 18 gene 1): marker via orthology, IEA based on IL18 (Hsa)
- LOC100492966 (A.superbus venom factor 1): marker via orthology, IEA based on C3 (Hsa)
- mhc2-dab (major histocompatibility complex, class II, DA beta): implicated via orthology, IEA based on HLA-DQB1 (Hsa)
- LOC116406860 (Fc receptor-like protein 3): implicated via orthology, IEA based on FCGR3A (Hsa)
- LOC100497914 (complement C3): marker via orthology, IEA based on C3 (Hsa)
- igf1r (insulin like growth factor 1 receptor): implicated via orthology, IEA based on IGF1R (Hsa)
- ccr6 (chemokine (C-C motif) receptor 6): marker via orthology, IEA based on CCR6 (Hsa)
- cd14 (CD14 molecule): implicated via orthology, IEA based on CD14 (Hsa)
- pla2g7 (phospholipase A2 group VII): implicated via orthology, IEA based on PLA2G7 (Hsa)
- add2 (adducin 2): implicated via orthology, IEA based on ADD2 (Hsa)
- shh (sonic hedgehog): marker via orthology, IEA based on SHH (Hsa)
- pde5a (phosphodiesterase 5A): implicated via orthology, IEA based on PDE5A (Hsa)
- mtr (5-methyltetrahydrofolate-homocysteine methyltransferase): implicated via orthology, IEA based on MTR (Hsa)
- c3 (complement C3): marker via orthology, IEA based on C3 (Hsa)
- il1b (interleukin 1 beta): implicated via orthology, IEA based on IL1B (Hsa)
- chga (chromogranin A): implicated via orthology, IEA based on CHGA (Hsa)
- itgb1 (integrin subunit beta 1): marker via orthology, IEA based on ITGB1 (Hsa)
- tnfsf14 (TNF superfamily member 14): implicated via orthology, IEA based on Tnfsf14 (Mmu)
- was (WASP actin nucleation promoting factor): implicated via orthology, IEA based on Was (Mmu)
- tlr9 (toll like receptor 9): implicated via orthology, IEA based on TLR9 (Hsa)
- tnfsf13b (TNF superfamily member 13b): implicated via orthology, IEA based on Tnfsf13b (Mmu)
- mmp14 (matrix metallopeptidase 14): marker via orthology, IEA based on Mmp14 (Rno)
- cxcr2 (C-X-C motif chemokine receptor 2): implicated via orthology, IEA based on CXCR2 (Hsa)
- tlr6 (toll like receptor 6): implicated via orthology, IEA based on TLR1 (Hsa)
- tnfrsf1a (TNF receptor superfamily member 1A): marker via orthology, IEA based on TNFRSF1A (Hsa)
- ngf (nerve growth factor): implicated via orthology, IEA based on NGF (Hsa)
- LOC101732468 (hepatitis A virus cellular receptor 1 homolog): marker via orthology, IEA based on HAVCR1 (Hsa)
- LOC100496716 (interleukin-18): marker via orthology, IEA based on IL18 (Hsa)

Disease: IgA glomerulonephritis
A glomerulonephritis characterized by build up of IgA antibody in the glomerulus.
Identifier: DOID:2986
Synonyms: Berger's disease; Berger's IgA or IgG nephropathy; Berger disease; Bergers Disease; focal glomerulonephritis; Glomerulonephritides, IGA
Parent terms: is a glomerulonephritis; is a autoimmune disease
